Disease: cystic renal dysplasia
Species: Rattus norvegicus
Database: Alliance of Genome Resources disease annotations
Description: A cystic kidney disease characterized by nonsyndromic diffuse cystic dysplasia of the kidneys that has material basis in heterozygous mutation in the BICC1 gene on chromosome 10q21.1. The same mutation maybe found in unaffected parents suggesting incomplete penetrance of the disorder or that additional environmental factors are required for development of the disorder.
Identifier: DOID:0111682
Synonyms: BICC1-RELATED CONDITION; CYSRD; diffuse cystic renal dysplasia; susceptibility to cystic renal dysplasia
Parent terms: is a autosomal dominant disease; is a cystic kidney disease
Evidence codes: IEA electronic annotation

Associated genes (1):
- Bicc1 (BicC family RNA binding protein 1): implicated via orthology, IEA based on BICC1 (Hsa)
